# negative regulation of ryanodine-sensitive calcium-release channel activity (GO:0060315)

Organism: Rattus norvegicus
Source: miEAA, GO Annotations indirect mature

microRNAs (3):
rno-let-7a-5p rno-miR-1-3p rno-miR-181d-3p
